BTNL9
Homo sapiens, miEAA, miRTarBase mature

microRNAs (6):
- hsa-miR-192-5p
- hsa-miR-4326
- hsa-miR-4691-5p
- hsa-miR-646
- hsa-miR-6749-3p
- hsa-miR-6792-3p
